GO term: N-acetylgalactosaminide beta-1,3-galactosyltransferase activity
Species: Gallus gallus
Database: Gene Ontology annotations
Description: Catalysis of the reaction: an N-acetyl-alpha-D-galactosaminyl derivative + UDP-alpha-D-galactose = a beta-D-galactosyl-(1->3)-N-acetyl-alpha-D-galactosaminyl derivative + UDP + H+.
Identifier: GO:0016263
Synonyms: glycoprotein-N-acetylgalactosamine 3-beta-galactosyltransferase activity
Parent terms: is a UDP-galactosyltransferase activity; is a beta-1,3-galactosyltransferase activity; is a catalytic activity, acting on a glycoprotein
Aspect: molecular function
Evidence codes: IBA biological aspect of ancestor; IEA electronic annotation; ISS sequence or structural similarity

Genes annotated directly (1):
- C1GALT1 (core 1 synthase, glycoprotein-N-acetylgalactosamine 3-beta-galactosyltransferase 1): enables, IEA; ISS; IBA
